Relations of Homo sapiens EDN2 in MSigDB transcription factor motif sets, through Pathway Commons

EDN2 has its expression controlled by CEBPA; CEBPB; FOXA1; HOXA4; HSF1; MAZ; PITX2; RELA; SP1.